# blood platelet

Organism: Homo sapiens
Source: TISSUES (Jensen lab), knowledge channel; confidence from 1 to 5
Aspect: BrendaTissueOBO

A minute, nonnucleated, disklike cytoplasmic body found in the blood plasma of mammals that is derived from a megakaryocyte and functions to promote blood clotting.

Genes annotated directly: confidence 4, UniProtKB-RC (508):
ABI1, ABLIM1, ABLIM3, ACBD3, ACLY, ACSS2, ACTB, ACTG1, ACTN1, ADAM10, ADCY6, ADD1, ADD3, ADRA2A, AGFG1, AHSG, ALAD, ALB, ALDOA, AMPD2, ANK1, ANKIB1, ANKRD12, ANKS1A, ANXA3,
AP1M1, AP3B1, AP3D1, APOA1, APP, APRT, ARHGAP1, ARHGAP35, ARHGAP6, ARHGEF12, ARHGEF2, ARL6IP5, ARPC1B, ARPC2, ARPC3, ARPC4, ARPC4-TTLL3, ARPC5, ASAH1, ASAP1, ASAP2, ATL1, ATP2A3, ATP5PO, ATP8A1,
B5MC82_HUMAN, BCR, BNIP2, BOLA2, BOLA2B, BTK, C3, C9, CALU, CAMK1, CANX, CAP1, CAPN2, CAPZA2, CAPZB, CARD9, CARHSP1, CASS4, CAT, CAVIN2, CCDC22, CCDC6, CCNY, CCT2, CCT4,
CCT6A, CD109, CD151, CD226, CD2AP, CD36, CD63, CD68, CD9, CDC42EP1, CDKN2D, CDS2, CERS2, CFL1, CGN, CHMP2A, CLASP1, CLIC4, CLPTM1, CLTC, CLU, CMTM6, CNN2, COASY, COG3,
COG5, COPB2, COPS3, COTL1, CSNK2A1, CTIF, CTPS1, CTSA, CTSD, CTTN, CXCL5, CYB5R1, DAD1, DBI, DBN1, DBNL, DCTN2, DCXR, DDX18, DIAPH1, DMTN, DNAJC5, DNM1, DNM1L, DOCK10,
DOK1, DOK3, DSTN, DTD1, DYNLRB1, EBAG9, ECD, ECE1, ECH1, EEF1G, EHD1, EHD3, EIF2B5, EIF2S3, EIF3D, EIF4EBP1, EIF4ENIF1, EIF4G1, EIF4G2, EIF4G3, EIF5B, EMD, EMILIN1, EPPK1, EPS15,
ERBIN, ERO1B, ERP44, ESYT1, ETF1, EXOC1, F11R, F5, FAAH, FARSA, FBXL20, FCER1G, FERMT3, FGA, FGB, FGD3, FGG, FHL1, FHOD1, FKBP1A, FLII, FLNA, FLNC, FRMD4B, FYB1,
FYN, G6PD, GAPDH, GAS2L1, GATB, GBF1, GIT1, GLB1, GLDC, GMIP, GNG5, GP1BA, GP1BB, GP5, GP9, GPD2, GRAP2, GRK2, GSN, GSTP1, HADHB, HBA1, HBA2, HDGF, HINT1,
HLA-A, HPS4, HPSE, HSP90AA1, HSP90AB1, HSP90B1, HSPB1, HSPD1, HSPE1, HTR2A, HTT, HUWE1, HYOU1, IFI35, IFT81, IL6ST, IPO7, IQGAP2, IRS2, ISL1, ITGA2, ITGA6, ITGB3, ITPKB, IVD,
JPT1, KALRN, KCTD7, KIF13B, KRT1, KRT12, KSR1, LASP1, LAT, LCP2, LGALS1, LIMA1, LIMS1, LMAN1, LPIN2, LRMDA, LSM14A, LTBP1, LYN, LYPLAL1, MAGED2, MANF, MAP1B, MAP2K2, MAP3K2,
MAP3K5, MAP3K7, MAP4, MAPK1, MAPK13, MAPK14, MAPRE2, MARK2, MATK, MAVS, ME2, MICALL2, MIF, MINK1, MLC1, MMRN1, MOB1A, MSN, MTDH, MTHFD1, MTSS1, MYCBP, MYH9, MYLK, MYO18A,
MYO18B, MYO9B, NAGK, NAPA, NCAPG, NCK1, NCK2, NCKIPSD, NDUFA11, NEK2, NHERF1, NOS3, NPHS1, NPLOC4, NRBP1, NSFL1C, OSBP, OSBPL3, OSTF1, P2RX1, P2RY1, P4HB, PAK2, PCDHA2, PCDHB16,
PDAP1, PDCD10, PDCD5, PDE3A, PDE4D, PDHA1, PDIA3, PDLIM1, PDLIM5, PDLIM7, PEAR1, PELO, PFKL, PGM2, PGRMC1, PKM, PLA2G4A, PLA2G4C, PLOD2, PNP, PPA2, PPBP, PPIA, PPID, PPME1,
PPP1CA, PPP1CB, PPP1R12A, PPP1R14A, PPP1R2, PRDX6, PRG4, PRKAA1, PRKAB1, PRKAR1A, PRKAR2A, PRKCA, PRKCB, PRKCD, PRKCSH, PRMT5, PRR4, PSEN1, PSMC2, PSMD11, PSMD12, PSMD5, PTDSS2, PTGES3, PTGS1,
PTK2B, PTPN12, PTPN7, PYGB, RAB11A, RAB14, RAB1A, RAB27B, RAB31, RAB32, RAB37, RAB3GAP2, RAB6A, RABEP1, RABGEF1, RALA, RALBP1, RAN, RAP1A, RAP1B, RAP2B, RAPGEF2, RARS1, RASA3, RCHY1,
REPS1, RETREG2, RGS18, RHOA, RPN2, RPS14, RSU1, RTN1, RUVBL2, S100A4, S100A6, SAMHD1, SBDS, SCAMP2, SCARF1, SCFD1, SCRN1, SEC13, SELP, SEMA4D, SEPTIN11, SEPTIN2, SEPTIN5, SEPTIN6, SERPINA1,
SERPINB1, SERPINC1, SH3GL1, SHANK3, SHC2, SLA, SLC18A2, SLC6A4, SLC9A1, SMS, SNAP23, SNTB1, SNX17, SNX3, SORD, SORT1, SPN, SPTB, SPTBN1, SRC, SRGAP3, SRP68, STARD3NL, STIM1, STK10,
STK39, STX7, STXBP5, SUGT1, SULT1A3, SULT1A4, SUSD1, SVIL, SYAP1, SYK, SYNRG, SYTL4, TAGLN2, TAOK1, TBC1D5, TBXA2R, TBXAS1, TC2N, TCP1, TGFB1, THBS1, TIMP1, TJAP1, TJP2, TKT,
TLN1, TM9SF4, TMBIM1, TMEM109, TMEM245, TMEM258, TMEM40, TMSB15A, TMSB15B, TMX1, TNIK, TNS1, TOMM70, TPM3, TPM4, TREML1, TRIP10, TRPC6, TSC1, TSC22D4, TST, TTR, TUBA4A, TUBB1, TUFM,
TXNL1, UBA7, UBASH3B, UBE2G1, UBE2K, UBE2V2, UBE4A, USP24, UTY, VAMP3, VAPB, VASP, VCL, VCP, VDAC1, VDAC2, VPS4B, VTN, VWF, WAS, WDR1, YARS1, YWHAB, YWHAE, YWHAG,
YWHAH, YWHAQ, YWHAZ, ZC3HAV1, ZDHHC8, ZNF185, ZW10, ZYX

Identifier: BTO:0000132
Parent terms: part of blood plasma
